Kinase: TNIK (TRAF2 and NCK interacting kinase)
Species: Homo sapiens
Database: KEA3, PhosphoSitePlus 2021 library
Content: substrates from PhosphoSitePlus

Substrates (2):
- SMAD1 (SMAD family member 1)
- TCF7L2 (transcription factor 7 like 2)
